# tRNA surveillance

Organism: Candida parapsilosis CDC317
Source: Gene Ontology annotations
Aspect: biological process
Evidence codes: IEA electronic annotation

The set of processes involved in identifying and degrading defective or aberrant tRNAs.

Genes annotated directly (1):
- RAT1 (ssRNA exonuclease): acts upstream of or within, IEA

Identifier: GO:0106354
Parent terms: is a tRNA decay; is a RNA surveillance
